ATF4 (activating transcription factor 4)
Homo sapiens, ChEA3 tissue library, lymphatic

Content: genes co-expressed with the factor in samples of this tissue

Co-expressed genes (300):
MT-CO3 ATP5PO PFDN5 BDH2 SERTAD3 RPL24 ATP5ME NDUFA13 RPL29 NDUFS5 PSMB4 FAHD2CP DDIT3 NR1H2 HAX1 FAU RING1 PRRT1 SLC25A28 NDUFB8 EGFL8 SELENOW RPS17 CENPT RPL36A
LGALS3 EIF4EBP3 ARF5 ATRAID ISCU MCRIP1 GADD45B COX4I1 RRAD RPL8 MRFAP1 NDUFA11 ATP5MC2 EMD TOMM7 SBDS RSL24D1 NENF MAGEH1 CDC37 MRPL18 EDF1 NDUFS3 DPP7 SOD1
FO538757.1 SCRN2 VAMP5 RP11-408P14.1 SURF1 VEGFB ITGB1BP1 SRSF3 OSER1 METTL26 MOB2 SLC26A10P COX6A1 IFT43 SIRT3 UBAC1 RPL37 TMEM14C SUCLG1 STX10 RPL18 TOMM6 CHMP2A APBB3 AC093838.4
GDI1 RPL27 SF3B5 SSH3 TMEM70 LAMTOR4 APH1A NFATC4 ZFAND5 ASPRV1 WDR45B DMPK NDUFA1 CSRNP1 RPS7 PSMC5 PARL NDUFB9 MT-CYB MRPL32 VPS28 TPM2 RRAGA TMEM126B ADH5
FLOT1 SDHD EIF3G PJVK RPS9 SH3BGRL ERCC1 ATP5F1C GABARAPL2 MT-CO1 SCP2 BTF3 RRAS COXFA4 MRPS21 RFNG HMGN3 UQCRB DPM3 PCNP CDK5RAP3 RGL2 FRS3 FAM162A TAMALIN
JTB RPL35 FKBPL RP13-104F24.3 ELP5 MT-ND3 UBL5 WDR45 NDUFV1 EIF3K LYRM1 KCNK7 HSPB2 AIP PHYHIP MT-ND1 HSPB8 RPL9P8 MXRA8 MICOS13 SOD3 RPL10A FUNDC2 MRPL34 NFKBIL1
RPL36 PEBP1 MTERF2 CIB1 SUPT5H RPL14 MZT2B WASH7P C19orf53 IFI27L2 MT-ND2 MPC1 CYTH2 SMIM30 GOLGA6L4 CPE RALY MRPL38 IFT52 RPS29 NDUFB4 CRELD1 EGR1 QTRT1 CLEC3B
ADM5 MAP1LC3A MT-ATP6 PRR14 HCFC1R1 NEDD8 FASTK FAM156B NPEPL1 EID1 TRIR ACKR3 IFRD1 COQ8B NOP16 RPP21 MFAP4 NDUFB10 RANGRF ENSA SH3BGR LMX1A RXRB RPS19BP1 TMOD1
MRPL33 EFEMP2 NR4A1 NACA PCBP4 DMRT3 RPL19 SELENOK AC012314.1 AC012314.2 AC012314.3 AC012314.4 AC012314.5 AC012314.6 SNRPA ANKRD29 SELENOM NAA38 CSDC2 CHADL CIAO2B DBNDD2 CFD RP11-481H12.1 RPS24
ANAPC16 SOCS3 OSR2 SMIM19 AC005682.6 POLE4 MRPL1 MOCS2 NDUFA5 PER1 TNFSF12 NDUFB7 MRPL40 SOX15 RP11-309L24.6 SCARA5 STING1 CDKN1A DOK5 COX14 DDAH2 HAPLN2 DGCR6L CMPK1 NPTN
IGFBP6 ISCA1 SERTAD1 NAXD KRTCAP2 MTFR1L SNU13 TPPP3 TSSC4 FSTL3 MYOC NME3 RHOXF1 DDX56 GSC ARFGAP1 DSTN MCEE RBIS UXT CZIB MSTN SSR2 SLC25A4 PRR22
RPS20 KAT2A RBM22 KLF4 CCN5 TCEAL4 CTSK RIPPLY2 TEAD3 ERF ALS2CL HMG20B PLP1 LDAF1 RPS12 AQP1 BABAM1 BANF1 MAPK11 BUD23 SLC1A7 CRYAB SYNDIG1 ATP5PF SNAPIN
